cardiac muscle tissue growth involved in heart morphogenesis
Mus musculus, Gene Ontology annotations

The developmental growth of cardiac muscle tissue that contributes to the shaping of the heart.

Identifier: GO:0003245
Parent terms: is a growth involved in heart morphogenesis; is a cardiac muscle tissue growth; part of cardiac muscle tissue morphogenesis
Child terms with annotated genes: post-embryonic cardiac muscle cell growth involved in heart morphogenesis (1)
Aspect: biological process
Evidence codes: IMP mutant phenotype

Genes annotated directly (1):
- S1pr1 (sphingosine-1-phosphate receptor 1): involved in, IMP PMID:21668976

Further genes annotated to more specific terms (1):
- Sirt6 (sirtuin 6)
